Organism: Mus musculus
Source: TISSUES (Jensen lab), knowledge channel; confidence from 1 to 5
Aspect: BrendaTissueOBO

Genes annotated directly: confidence 4, UniProtKB-RC (5):
- Gja4 (gap junction protein, alpha 4)
- Fkbp4 (FK506 binding protein 4)
- Cuedc2 (CUE domain containing 2)
- Stip1 (stress-induced phosphoprotein 1)
- Prelid1 (PRELI domain containing 1)

Term: lung cancer cell
Cancer cell of the major organ of respiration the lung.
Identifier: BTO:0000551
